Organism: Homo sapiens
Source: Rat Genome Database disease ontology annotations
Evidence codes: IAGP association of genotype and phenotype

Genes annotated directly (1):
- ARSG (arylsulfatase G): IAGP from ClinVar; IAGP from OMIM; IAGP from ClinVar PMID:25741868; 1 more

Disease: Usher Syndrome Type 4
This disease is an atypical form of Usher syndrome. It is an autosomal recessive disorder characterized by late onset of retinitis pigmentosa and usually late-onset of progressive sensorineural hearing loss without vestibular involvement.
Identifier: DOID:9005209
Synonyms: ARSG-RELATED CONDITION; ARSG-RELATED DISORDERS; USH4; Usher syndrome type IV
Parent terms: is a Usher syndrome
